Suplatast Tosilate
Homo sapiens, DSigDB

Evidence: PubChem bioassay activity

Targets (1):
- AHR (aryl hydrocarbon receptor): Potency 5.308 uM
